Gene list: HCC-461
Species: Homo sapiens
Database: Enrichr library DepMap CRISPR GeneDependency CellLines 2023
Set type: genes whose CRISPR knockout reduces the fitness of a cancer cell line
Resource: https://depmap.org/

Genes (334):
AARS2, ACSL3, ACTR5, ADRM1, ADSS2, AIFM1, ALG10B, APC, AQP7, ARMC5, ARPC2, ATG9A, ATIC, ATP23, ATXN10, AURKAIP1, BAP1, BCAP31, BCAR1, BECN1, BIRC6, BRAT1, BRCA1, BRD2, C17orf58,
C18ORF21, C19orf25, C1D, C1QTNF4, C9orf78, CA5A, CACNB3, CACYBP, CAD, CAND1, CCDC12, CCDC144A, CCDC6, CCS, CD2BP2, CDC25B, CDH2, CDK5RAP3, CDK6, CHMP1A, CHTF8, CIT, CNEP1R1, CNN2, CNOT11,
CNOT2, COA5, COASY, COX4I1, COX6B1, COX6C, CPAMD8, CRK, CSDE1, CTC1, CTDNEP1, CUL2, CWC25, CYB5R4, CYC1, DDA1, DDN, DDX1, DHODH, DHX30, DLD, DLST, DNAJC13, DOCK5, DPY19L2,
DROSHA, E2F3, EAF1, EEFSEC, EFR3A, EGLN1, EGLN2, EIF5B, ELAVL1, ELMO2, ELOF1, ENO1, EPOP, EXOC4, FAR2, FBXO42, FCHO2, FERMT2, FIS1, FNDC8, FOSL1, FOXA2, FPGS, FRG2C, FUBP1,
GART, GCSH, GFM1, GJA3, GLS, GOLGA6L6, GOLGA8R, GON4L, GOT2, GPAT2, GSDMA, H3-4, HAPSTR1, HNRNPA1, HOXC10, HSD17B10, HUS1, ICE2, IDH3A, IGLON5, ILK, IMPDH2, INHBE, INTS14, INTS15,
IPPK, ITGAV, ITGB1, ITGB5, JUN, KATNB1, KDM8, KIF14, KIF18B, KLF16, KMT5B, KRAS, KRT33A, KRTAP4-3, KRTAP5-3, LARS2, LCE1B, LCMT1, LEMD2, LENG1, LENG8, LGALS9B, LIAS, LMNA, LRRC37A3,
MANF, MAP2K7, MATR3, MBTPS2, MCMBP, MEAF6, MED10, MED19, MED24, MIMS1, MON2, MPRIP, MRE11, MRPL12, MRPL16, MRPL50, MRPL54, MRPS18B, MRPS18C, MRPS25, MRPS35, MRPS7, MSL1, MT2A, MTR,
MTRR, NACA2, NAMPT, NASP, NCKAP1, NCOA4, NDUFA2, NDUFS2, NSMCE1, NSMCE2, NSMCE4A, NSRP1, NUP35, NUP58, NUPR2, NUTM2A, OR4C46, OR4N2, OR6C6, ORC3, PALB2, PARP1, PARS2, PC, PCNP,
PDCL3, PFAS, PGM3, PGP, PI4KB, PIGS, PIK3R4, PKN2, PNKP, POLR1G, PPCDC, PPP2R2A, PPP6C, PRAMEF18, PRCC, PRDM10, PRKAR1A, PRKRIP1, PRRC2A, PSPC1, PSTK, PTBP1, PTPN1, QRSL1, RAB10,
RAB6A, RB1CC1, RBM10, RBM5, RCC1L, RELA, REV3L, RFK, RGPD4, RHOA, RMI2, RNF123, RNF212B, RNF25, RNF40, RNH1, RPIA, RPL41, RRAGC, RSU1, RTRAF, SCYL1, SDHA, SDHAF2, SDHB,
SEPHS2, SEPSECS, SEPTIN14, SETD2, SFTA2, SINHCAF, SLC16A3, SLC25A10, SLC25A26, SLC25A5, SLC38A2, SLC39A10, SLC3A2, SLC4A7, SLC7A5, SNRPA, SOWAHC, SPATA31A3, SPATA31A7, SPTSSA, SREBF1, SRRM2, SSBP3, STARD7, TADA2A,
TAF1D, TBC1D28, TBL1XR1, TCERG1, TDG, TEAD1, TEFM, THAP12, THAP5, THRAP3, TIPARP, TKT, TLN1, TMSB10, TMX2, TNPO1, TRMT10C, TRMT6, TSEN34, TSFM, TSLIG3B, TWNK, UBA5, UBA6, UBB,
UBIAD1, UFC1, UFL1, UFM1, UGP2, UMPS, UQCR10, UQCRB, USE1, USP18, UTP14A, UVRAG, UXS1, VCL, VEZT, VPS16, VPS4A, VPS52, VTI1B, WAC, WDR73, WWTR1, XRCC2, YEATS2, YTHDF2,
ZC3H13, ZC3H3, ZEB1, ZFC3H1, ZFP36L1, ZNF217, ZNF236, ZNF273, ZNHIT1
